# extracellularly glycine-gated ion channel activity

Organism: Xenopus laevis
Source: Gene Ontology annotations
Aspect: molecular function
Evidence codes: IEA electronic annotation

Enables the transmembrane transfer of an ion by a channel that opens when glycine is bound by the channel complex or one of its constituent parts on the extracellular side of the plasma membrane.

Genes annotated directly (2):
- glrb.L (glycine receptor beta L homeolog): enables, IEA
- glrb.S (glycine receptor beta S homeolog): enables, IEA

Further genes annotated to more specific terms (4):
glra2.L glra2.S glra3.L glra3.S

Identifier: GO:0016933
Synonyms: extracellular-glycine-gated ion channel activity
Parent terms: is a excitatory extracellular ligand-gated monoatomic ion channel activity
Child terms with annotated genes: extracellularly glycine-gated chloride channel activity (6)
